Organism: Caenorhabditis elegans
Source: Alliance of Genome Resources curated wild-type expression

Genes expressed here (4):
- pha-4 (Defective pharyngeal development protein 4): (Nematoda Life Stage, in situ reporter) PMID:18587405
- hlh-2 (Helix-loop-helix protein hlh-2): (Nematoda Life Stage, immunohistochemistry) PMID:9187144
- elt-6 (Transcription factor elt-6): (Nematoda Life Stage, in situ reporter) PMID:11532911
- egl-18 (Putative transcription factor egl-18): (Nematoda Life Stage, in situ reporter) PMID:11532911

Structure: MSpaapp
embryonic cell
Identifier: WBbt:0006204
Parent terms: is a apoptotic cell; is a embryonic cell
